# metanephric smooth muscle tissue development

Organism: Canis lupus familiaris
Source: Gene Ontology annotations
Aspect: biological process
Evidence codes: IEA electronic annotation

The process whose specific outcome is the progression of smooth muscle in the metanephros over time, from its formation to the mature structure.

Genes annotated directly (2):
- OSR1 (odd-skipped related transcription factor 1): involved in, IEA
- PKD2 (polycystin 2, transient receptor potential cation channel): involved in, IEA

Identifier: GO:0072208
Parent terms: is a kidney smooth muscle tissue development; part of metanephros development
